Organism: Canis lupus familiaris
Source: Gene Ontology annotations
Aspect: biological process
Evidence codes: IEA electronic annotation

Genes annotated directly (1):
- BMP4 (bone morphogenetic protein 4): involved in, IEA

GO term: negative regulation of metanephric comma-shaped body morphogenesis
Any process that stops, prevents, or reduces the frequency, rate or extent of metanephric comma-shaped body morphogenesis.
Identifier: GO:2000007
Parent terms: is a negative regulation of developmental process; is a regulation of metanephric comma-shaped body morphogenesis
Regulates: negatively regulates metanephric comma-shaped body morphogenesis
